# dental enamel hypoplasia

Organism: Homo sapiens
Source: Rat Genome Database disease ontology annotations
Evidence codes: IAGP association of genotype and phenotype; ISO sequence orthology

An acquired or hereditary condition due to deficiency in the formation of tooth enamel (AMELOGENESIS). It is usually characterized by defective, thin, or malformed DENTAL ENAMEL. Risk factors for enamel hypoplasia include gene mutations, nutritional deficiencies, diseases, and environmental factors.

Genes annotated directly (8):
- MECP2 (methyl-CpG binding protein 2): IAGP from ClinVar PMID:25741868
- GALNS (galactosamine (N-acetyl)-6-sulfatase): IAGP from ClinVar PMID:15235041
- ATP1A3 (ATPase Na+/K+ transporting subunit alpha 3): IAGP from ClinVar PMID:25624492
- TRPC5 (transient receptor potential cation channel subfamily C member 5): IAGP from ClinVar PMID:25741868
- CFTR (CF transmembrane conductance regulator): ISO PMID:31942562
- TRA2B (transformer 2 beta homolog): IAGP from ClinVar PMID:25741868
- COL17A1 (collagen type XVII alpha 1 chain): IAGP from ClinVar PMID:25741868
- CTSK (cathepsin K): IAGP from ClinVar PMID:10074491; IAGP from ClinVar PMID:24767306

Further genes annotated to more specific terms (47):
- GJA1 (gap junction protein alpha 1)
- RELT (RELT TNF receptor)
- IFIH1 (interferon induced with helicase C domain 1)
- CHCHD2 (coiled-coil-helix-coiled-coil-helix domain containing 2)
- FAM20A (FAM20A golgi associated secretory pathway pseudokinase)
- BRAF (B-Raf proto-oncogene, serine/threonine kinase)
- CNNM4 (cyclin and CBS domain divalent metal cation transport mediator 4)
- AMBN (ameloblastin)
- ROGDI (rogdi atypical leucine zipper)
- SACK1H (scaffolding CK1 anchoring protein H)
- COL11A2 (collagen type XI alpha 2 chain)
- LAMB3 (laminin subunit beta 3)
- PHIP (PHIP subunit of CUL4-Ring ligase complex)
- WDR72 (WD repeat domain 72)
- EXOC2 (exocyst complex component 2)
- PEX26 (peroxisomal biogenesis factor 26)
- LTBP3 (latent transforming growth factor beta binding protein 3)
- GPR68 (G protein-coupled receptor 68)
- GATAD1 (GATA zinc finger domain containing 1)
- SLC10A7 (solute carrier family 10 member 7)
- PEX1 (peroxisomal biogenesis factor 1)
- CSNK2A1 (casein kinase 2 alpha 1)
- COL7A1 (collagen type VII alpha 1 chain)
- ADNP (activity dependent neuroprotector homeobox)
- ODAPH (odontogenesis associated phosphoprotein)
- FAM20C (FAM20C golgi associated secretory pathway kinase)
- MAP2K1 (mitogen-activated protein kinase kinase 1)
- AMELX (amelogenin X-linked)
- ENAM (enamelin)
- SLC24A4 (solute carrier family 24 member 4)
- MTOR (mechanistic target of rapamycin kinase)
- ACP4 (acid phosphatase 4)
- ARID1B (AT-rich interaction domain 1B)
- STXBP1 (syntaxin binding protein 1)
- WWOX (WW domain containing oxidoreductase)
- KLK4 (kallikrein related peptidase 4)
- PSPH (phosphoserine phosphatase)
- DLX3 (distal-less homeobox 3)
- ARSL (arylsulfatase L)
- RIGI (RNA sensor RIG-I)
- PLCG1 (phospholipase C gamma 1)
- SP6 (Sp6 transcription factor)
- AMTN (amelotin)
- DHDDS (dehydrodolichyl diphosphate synthase subunit)
- MMP20 (matrix metallopeptidase 20)
- ITGB6 (integrin subunit beta 6)
- PEX6 (peroxisomal biogenesis factor 6)

Identifier: DOID:693
Synonyms: enamel ageneses; Enamel Agenesis; Enamel Hypoplasia; Enamel Hypoplasias; Hypoplastic Enamel; molar incisor hypomineralization
Parent terms: is a teeth hard tissue disease; is a Tooth Abnormalities
Child terms with annotated genes: trichodontoosseous syndrome (1); amelogenesis imperfecta (44); Oculodentodigital Dysplasia, Autosomal Recessive (2); Singleton Merten Syndrome (2)
